Acute Myeloid Leukemia
Homo sapiens, Enrichr library Elsevier Pathway Collection

Set type: genes taking part in a curated pathway
Resource: http://www.transgene.ru/disease-pathways/

Genes (82):
- AKT1 (AKT serine/threonine kinase 1)
- ALK (ALK receptor tyrosine kinase)
- ARHGEF12 (Rho guanine nucleotide exchange factor 12)
- BAD (BCL2 associated agonist of cell death)
- BAX (BCL2 associated X, apoptosis regulator)
- BBC3 (BCL2 binding component 3)
- BCL2 (BCL2 apoptosis regulator)
- BCL2L1 (BCL2 like 1)
- BIRC5 (baculoviral IAP repeat containing 5)
- CALR (calreticulin)
- CASP9 (caspase 9)
- CBFA2T3 (CBFA2/RUNX1 partner transcriptional co-repressor 3)
- CBFB (core-binding factor subunit beta)
- CCNA1 (cyclin A1)
- CCND1 (cyclin D1)
- CEBPA (CCAAT enhancer binding protein alpha)
- CENPU (centromere protein U)
- COPS8 (COP9 signalosome subunit 8)
- CREBBP (CREB binding lysine acetyltransferase)
- CSF1R (colony stimulating factor 1 receptor)
- CSF2RA (colony stimulating factor 2 receptor subunit alpha)
- CSF3R (colony stimulating factor 3 receptor)
- CTNNB1 (catenin beta 1)
- CXCL12 (C-X-C motif chemokine ligand 12)
- CXCR4 (C-X-C motif chemokine receptor 4)
- EIF4E (eukaryotic translation initiation factor 4E)
- EIF4EBP1 (eukaryotic translation initiation factor 4E binding protein 1)
- ETV6 (ETS variant transcription factor 6)
- FLT3 (fms related receptor tyrosine kinase 3)
- FLT3LG (fms related receptor tyrosine kinase 3 ligand)
- FOS (Fos proto-oncogene, AP-1 transcription factor subunit)
- GATA1 (GATA binding protein 1)
- GATA2 (GATA binding protein 2)
- GRB2 (growth factor receptor bound protein 2)
- GSK3B (glycogen synthase kinase 3 beta)
- HOXA9 (homeobox A9)
- HRAS (HRas proto-oncogene, GTPase)
- ICAM1 (intercellular adhesion molecule 1)
- JAK1 (Janus kinase 1)
- JAK2 (Janus kinase 2)
- JUP (junction plakoglobin)
- KAT6A (lysine acetyltransferase 6A)
- KIT (KIT proto-oncogene, receptor tyrosine kinase)
- KITLG (KIT ligand)
- KMT2A (lysine methyltransferase 2A)
- KRAS (KRas proto-oncogene, GTPase)
- MAP2K2 (mitogen-activated protein kinase kinase 2)
- MAPK1 (mitogen-activated protein kinase 1)
- MAPKAP1 (MAPK associated protein 1)
- MCL1 (MCL1 apoptosis regulator, BCL2 family member)
- MECOM (MDS1 and EVI1 complex locus)
- MEIS1 (Meis homeobox 1)
- MLF1 (myeloid leukemia factor 1)
- MLLT10 (MLLT10 histone lysine methyltransferase DOT1L cofactor)
- MNDA (myeloid cell nuclear differentiation antigen)
- MTOR (mechanistic target of rapamycin kinase)
- MYC (MYC proto-oncogene, bHLH transcription factor)
- MYH11 (myosin heavy chain 11)
- NCOR1 (nuclear receptor corepressor 1)
- NPM1 (nucleophosmin 1)
- NRAS (NRAS proto-oncogene, GTPase)
- PDCD4 (programmed cell death 4)
- PDPK1 (3-phosphoinositide dependent protein kinase 1)
- PICALM (phosphatidylinositol binding clathrin assembly protein)
- PIM1 (Pim-1 proto-oncogene, serine/threonine kinase)
- PIM2 (Pim-2 proto-oncogene, serine/threonine kinase)
- PML (PML nuclear body scaffold)
- PPP1R15A (protein phosphatase 1 regulatory subunit 15A)
- RAF1 (Raf-1 proto-oncogene, serine/threonine kinase)
- RARA (retinoic acid receptor alpha)
- RICTOR (RPTOR independent companion of MTOR complex 2)
- RPS6 (ribosomal protein S6)
- RPS6KB1 (ribosomal protein S6 kinase B1)
- RUNX1 (RUNX family transcription factor 1)
- RUNX1T1 (RUNX1 partner transcriptional co-repressor 1)
- SHC1 (SHC adaptor protein 1)
- SOS1 (SOS Ras/Rac guanine nucleotide exchange factor 1)
- SPI1 (Spi-1 proto-oncogene)
- STAT3 (signal transducer and activator of transcription 3)
- STAT5A (signal transducer and activator of transcription 5A)
- TP53 (tumor protein p53)
- VCAM1 (vascular cell adhesion molecule 1)
